# GSC (goosecoid homeobox)

Organism: Homo sapiens
Source: ChEA3 tissue library, breast
Content: genes co-expressed with the factor in samples of this tissue

Co-expressed genes (300):
PANX3, RP11-822E23.5, WFDC13, RP11-57A19.4, RP11-350G8.4, CLK4, RP11-451O13.1, RP11-435I10.6, RADIL, RP11-467J12.2, DNM1P49, OR4F1P, MTCO3P41, RP11-260N14.1, RP11-347C12.8, AC009500.2, OR7E1P, AC114755.4, RPL21P112, RP11-810P12.1, SUB1P2, RP13-34L8.7, RP11-335E14.1, RP11-645C24.4, RP11-431K24.2,
RP11-241I20.1, SIGLEC18P, CSPG4P5, IFNNP, YWHABP1, AC138647.1, CTC-431G16.3, OR52P2P, FEN1P1, AC012362.3, LMAN1L, OR10A2, RP11-126F18.2, RP11-2L13.1, OR7E15P, ALG1L13P, TRBV22-1, DDX18P6, RP11-121C6.4, HMGB3P19, KRT8P13, ST13P5, HLA-DPA3, ZNF256, PCNAP1,
TUBB2B, RGP1, GFY, CTD-2197M16.1, AL022344.2, PGA4, MARK2P13, RPSAP17, RP5-965K10.3, PPIAP19, TRIM50, SNRPGP3, RP11-146P2.1, CEACAMP11, RPS2P2, MTATP6P21, CHCHD4P3, OR9I2P, CYP4A26P, RPL26P34, HNRNPCL3, MTCO3P35, RP11-471B18.1, OR2L3, TPTE2P3,
NRBF2P4, GSTM4, AP000436.4, RP3-384D21.2, HIPK4, KCNQ2, NUBP1, NOS2P1, NELFA, DUSP5P2, RYR1, RPL22P19, RP11-353J17.3, AC013442.1, CYP4F24P, IGHVII-26-2, DUX4L7, LL22NC03-84E4.13, GOLM2P1, CUL1P1, USP17L27, USP17L28, USP17L29, USP17L30, FBXO31,
CHRND, CST11, RP11-547L9.1, RP11-560L11.1, BSNDP4, CHCHD2P5, MTATP6P22, OR5D16, USP17L24, USP17L25, USP17L26, IGLV3-13, IGLV3-26, RPL29P30, ENPP7P13, SCP2D1, CTD-2007F2.1, CNOT4P1, RP11-19P22.6, KLF17P2, MIOXP1, RPS6P23, KRT18P2, WBP1LP10, OTOL1,
RPL31P47, FSCB, PDE6C, FTLP5, AC026369.1, IGHVIII-26-1, RP11-822E23.4, RP11-666O2.1, BANF2, RP11-407N8.4, RP11-697E2.12, RP11-325P15.1, RP11-378I6.2, ISCU, PIGZ, RP13-75G22.1, FOXN3P1, OR2N1P, OR5B19P, RP5-1053E7.3, RP11-174F8.1, OR7E105P, ADAM6, FAM86B3P, TTLL2,
RP11-1114A5.6, ZNF426, RP11-885B4.2, OR10AC1, DUX4L20, DUX4L22, DUX4L23, DUX4L24, CH17-8C20.4, RLBP1, TMEM114, RP11-643N23.1, CH17-333M13.1, DEFB107A, RPSAP62, RP11-736K12.1, RP11-274J7.3, AC079776.4, LHX3, RP11-347J14.4, CD5, OR11H6, RP11-1109M24.15, RP11-16O13.1, RP11-72M10.8,
PGA3, SLC16A1P1, RP11-395M19.1, TAS2R42, STK11IP, GFRA4, CYP3A51P, ZNF343, FAM90A17, IFNL4P1, RP11-810K23.6, RP11-153M7.1, HS3ST6, ZNF707, ZNF557, RP11-19P22.2, MTCO3P45, KIF2B, DEFB107B, MTND6P6, HNRNPA1P17, BIN1, PGLYRP4, WFDC10A, TIMM21,
GS1-111G14.1, NPAS1, RP11-51L5.4, RP11-462H3.2, AP000654.5, RP1-43O17.2, OR4N1P, LEUTX, UNCX, ATP6V0D1, RPL4P1, OR52E6, RP1-202I21.3, MTND5P25, RPSAP63, CTD-2206N4.4, ARNT2, OR4C12, OR4X2, TACR3, UBTFL1, RASSF5, FOXN4, FAM86EP, NAALADL1,
NPAP1P2, TLX1, RPL35P5, CCND3P1, AC006466.5, RP11-420A21.1, DSTNP2, KCNS2, COQ8A, KRTAP10-7, AC092642.1, RP11-15B24.3, KATNBL1P4, OR4K14, HTR1D, LRTM2, ZPR1P1, CSPG4P4Y, CSPG4P3Y, TAS2R5, SLC2A7, OR4A16, HSD11B2, HAUS4P1, CYP3A7-CYP3A51P,
TRIM34, KIAA1755, RFPL4AP1, AC012454.4, TATDN3, TPK1, ZNF454, CEACAMP10, SPNS2, KCNJ9, TCEA1P1, MATK, ANKRD35, FKBP6, RP13-580B18.1, RP11-566K19.5, RNF112, PPATP1, CH17-164J11.1, OR1D2, RP11-627D16.2, ARL2BPP3, RP1-137F1.3, DSCAML1, LRRC37A7P,
B9D1, GDF3, AC005351.1, VRTN, RPS20P25, POMGNT2, TMPRSS11BNL, IL22, RPL13AP17, GUSBP1, MRPS18AP1, ZNF230, ABR, SULT4A1, C1QL2, REC114, RP11-15J10.8, RP11-692C23.1, RP11-443I9.1, RP11-257I8.1, OR10A7, SFTPA1, DNM1P34, RP11-104C4.2, RP5-828K20.1
